# response to interleukin-17

Organism: Rattus norvegicus
Source: Gene Ontology annotations
Aspect: biological process
Evidence codes: ISO sequence orthology

Any process that results in a change in state or activity of a cell or an organism (in terms of movement, secretion, enzyme production, gene expression, etc.) as a result of an interleukin-17 stimulus.

Genes annotated directly (3):
- Cntnap2 (contactin associated protein 2): involved in, ISO
- Fmr1 (fragile X messenger ribonucleoprotein 1): involved in, ISO
- Shank3 (SH3 and multiple ankyrin repeat domains 3): involved in, ISO

Further genes annotated to more specific terms (25):
- Stat3 (signal transducer and activator of transcription 3)
- Traf2 (Tnf receptor-associated factor 2)
- Il6 (interleukin 6)
- Nfkbiz (NFKB inhibitor zeta)
- Srsf1 (serine and arginine rich splicing factor 1)
- Traf5 (TNF receptor-associated factor 5)
- Il17ra (interleukin 17 receptor A)
- Dcp1b (decapping mRNA 1B)
- Il17re (interleukin 17 receptor E)
- Mir409 (microRNA 409)
- Il1b (interleukin 1 beta)
- Traf6 (TNF receptor associated factor 6)
- Traf3ip2 (Traf3 interacting protein 2)
- Usp25 (ubiquitin specific peptidase 25)
- Ccl1 (C-C motif chemokine ligand 1)
- Notch1 (notch receptor 1)
- Cxcl10 (C-X-C motif chemokine ligand 10)
- Nfkb1 (nuclear factor kappa B subunit 1)
- Ikbke (inhibitor of nuclear factor kappa B kinase subunit epsilon)
- Il17a (interleukin 17A)
- Il17rd (interleukin 17 receptor D)
- Il17f (interleukin 17F)
- Cxcl1 (C-X-C motif chemokine ligand 1)
- Socs3 (suppressor of cytokine signaling 3)
- Il17rc (interleukin 17 receptor C)

Identifier: GO:0097396
Synonyms: response to IL-17
Parent terms: is a response to cytokine
Child terms with annotated genes: cellular response to interleukin-17 (25)
